Charcot-Marie-tooth disease axonal type 2LL
Rattus norvegicus, Rat Genome Database disease ontology annotations

A Charcot-Marie-Tooth disease type 2 characterized by childhood-onset progressive gait difficulties, distal muscle weakness and atrophy, and areflexia that has material basis in compound heterozygous mutation in the DARS2 gene, encoding mitochondrial aspartyl-tRNA synthetase, on chromosome 1q25.

Identifier: DOID:0070839
Synonyms: CMT2LL
Parent terms: is a Charcot-Marie-Tooth disease type 2; is a autosomal recessive disease
Evidence codes: ISO sequence orthology

Genes annotated directly (1):
- Dars2 (aspartyl-tRNA synthetase 2 (mitochondrial)): ISO from OMIM; ISO from ClinVar PMID:28492532
